# Mandibular condyle aplasia

Organism: Homo sapiens
Source: Human Phenotype Ontology gene annotations

Genes with this phenotype in their diseases (3):
- GNAI3 (G protein subunit alpha i3): Auriculocondylar syndrome (ORPHA:137888, occasional); auriculocondylar syndrome 1 (OMIM:602483)
- EDN1 (endothelin 1): Auriculocondylar syndrome (ORPHA:137888, occasional)
- PLCB4 (phospholipase C beta 4): auriculocondylar syndrome 2 (OMIM:614669); Auriculocondylar syndrome (ORPHA:137888, occasional)

Identifier: HP:0007627
Synonyms: Underdevelopment of condylar process of mandible
Parent terms: is a Short mandibular condyles
